Pathway: untitled
Species: Rattus norvegicus
Database: PANTHER Pathway, Enrichment Map gene sets
Identifier: P06664
Note: members projected from human orthologs

Genes (3):
- Tgif1 (TGFB-induced factor homeobox 1)
- Skil (SKI-like proto-oncogene)
- Rela (RELA proto-oncogene, NF-kB subunit)
